Compound: bepridil
Species: Homo sapiens
Database: DSigDB
Evidence: ChEMBL activity

Targets (1):
- EHMT2 (euchromatic histone lysine methyltransferase 2): Potency 10000.0 nM
